Phenotype: resistance to chemicals: decreased (dimethyl sulfoxide | N-methylpyrrolidin-2-one)
Species: Saccharomyces cerevisiae S288C
Database: Saccharomyces Genome Database phenotype annotations
Parent terms: is a resistance to chemicals: decreased

Genes whose perturbation gives this phenotype (7):
- SWC3 (Swc3p): null, systematic mutation set PMID:24262822
- ARP6 (Arp6p): null, systematic mutation set PMID:24262822
- SWC5 (Swc5p): null, systematic mutation set PMID:24262822
- HTZ1 (histone H2AZ): null, systematic mutation set PMID:24262822
- VPS71 (Vps71p): null, systematic mutation set PMID:24262822
- VPS72 (Vps72p): null, systematic mutation set PMID:24262822
- SWR1 (chromatin-remodeling protein SWR1): null, systematic mutation set PMID:24262822
